# MLL3/4 complex

Organism: Canis lupus familiaris
Source: Gene Ontology annotations
Aspect: cellular component
Evidence codes: IBA biological aspect of ancestor; IEA electronic annotation

A protein complex that can methylate lysine-4 of histone H3, and which contains either of the protein subunits MLL3 or MLL4 in mammals, or equivalent in other species.

Genes annotated directly (3):
- A0A8I3NED1: part of, IEA
- DPY30 (dpy-30 histone methyltransferase complex regulatory subunit): part of, IEA
- RBBP5 (RB binding protein 5, histone lysine methyltransferase complex subunit): part of, IEA

Genes annotated directly: part of, IBA; IEA (7):
- KDM6A (lysine demethylase 6A)
- KDM6B (lysine demethylase 6B)
- KMT2D (lysine methyltransferase 2D)
- NCOA6 (nuclear receptor coactivator 6)
- PAGR1 (PAXIP1 associated glutamate rich protein 1)
- PAXIP1 (PAX interacting protein 1)
- UTY (tetratricopeptide repeat protein)

Identifier: GO:0044666
Synonyms: Trr/COMPASS-like complex
Parent terms: is a histone methyltransferase complex
